Organism: Saccharomyces cerevisiae S288C
Source: Saccharomyces Genome Database phenotype annotations

Genes whose perturbation gives this phenotype (15):
- PAL1 (Pal1p): null, systematic mutation set PMID:23445507
- RPB2 (DNA-directed RNA polymerase II core subunit RPB2): reduction of function, systematic mutation set PMID:34663920
- YGR016C-A (uncharacterized protein): null, classical genetics PMID:37164009
- EGO4 (Ego4p): overexpression, classical genetics PMID:27853904
- ELP3 (Elongator subunit ELP3): null, systematic mutation set PMID:23445507
- ARO1 (pentafunctional protein ARO1p): null, systematic mutation set PMID:23445507
- GLN3 (nitrogen-responsive transcriptional regulator GLN3): null, systematic mutation set PMID:23445507
- RSA3 (Rsa3p): overexpression, classical genetics PMID:22093065
- SWI3 (Swi3p): reduction of function, systematic mutation set PMID:34663920
- CPA1 (carbamoyl-phosphate synthase (glutamine-hydrolyzing) CPA1): null, systematic mutation set PMID:23445507
- OM14 (Om14p): null, systematic mutation set PMID:23445507
- INA17 (Ina17p): null, systematic mutation set PMID:23445507
- GAL11 (Gal11p): reduction of function, classical genetics PMID:35369708
- YCR102C (uncharacterized protein): overexpression, classical genetics PMID:31374572
- RCN1 (Rcn1p): overexpression, classical genetics PMID:22093065

Phenotype: osmotic stress resistance: increased (sodium chloride)
Parent terms: is a osmotic stress resistance: increased
